Gene list: increased width of hypertrophic chondrocyte zone
Species: Mus musculus (genes given as human orthologs)
Database: Harmonizome dataset MPO Gene-Phenotype Associations
Description: increased width of cartilage cell matrix layer (Mammalian Phenotype Ontology, MP_0003408)
Link: http://www.informatics.jax.org/searches/Phat.cgi?id=MP:0003408
Set type: phenotype
Association: gene-phenotype associations from phenotyping studies of knockout mice
Measurement: association by various assays depending on phenotype

Genes (30):
- MIR140 (microRNA 140)
- PHEX (phosphate regulating endopeptidase X-linked)
- TNFSF11 (TNF superfamily member 11)
- TCIRG1 (T cell immune regulator 1, ATPase H+ transporting V0 subunit a3)
- MITF (melanocyte inducing transcription factor)
- PTHLH (parathyroid hormone like hormone)
- LTBP3 (latent transforming growth factor beta binding protein 3)
- GALNS (galactosamine (N-acetyl)-6-sulfatase)
- CASR (calcium sensing receptor)
- VDR (vitamin D receptor)
- FGF21 (fibroblast growth factor 21)
- PITX1 (paired like homeodomain 1)
- CCN2 (cellular communication network factor 2)
- FGF18 (fibroblast growth factor 18)
- ROR2 (ROR family WNT receptor 2)
- RUNX2 (RUNX family transcription factor 2)
- MMP14 (matrix metallopeptidase 14)
- MMP13 (matrix metallopeptidase 13)
- MMP9 (matrix metallopeptidase 9)
- SOX9 (SRY-box transcription factor 9)
- FGFR3 (fibroblast growth factor receptor 3)
- PTH (parathyroid hormone)
- SMPD3 (sphingomyelin phosphodiesterase 3)
- CSF1 (colony stimulating factor 1)
- ACP5 (acid phosphatase 5, tartrate resistant)
- HSPG2 (heparan sulfate proteoglycan 2)
- CSF1R (colony stimulating factor 1 receptor)
- COL10A1 (collagen type X alpha 1 chain)
- RGS10 (regulator of G protein signaling 10)
- SMAD3 (SMAD family member 3)
